Organism: Arabidopsis thaliana
Source: miEAA, miRBase Family precursor

microRNAs (3):
ath-MIR167a, ath-MIR167b, ath-MIR167d

microRNA set: MIR167 1
